GO term: L-asparagine biosynthetic process
Species: Escherichia coli K-12
Database: Gene Ontology annotations
Description: The chemical reactions and pathways resulting in the formation of asparagine, (2S)-2-amino-3-carbamoylpropanoic acid.
Identifier: GO:0070981
Synonyms: L-asparagine anabolism; L-asparagine biosynthesis; L-asparagine formation; L-asparagine synthesis
Parent terms: is a aspartate family amino acid biosynthetic process
Aspect: biological process
Evidence codes: IBA biological aspect of ancestor; IDA direct assay; IEA electronic annotation

Genes annotated directly (2):
- asnA (asparagine synthetase A): involved in, IEA
- asnB (asparagine synthetase B): involved in, IDA PMID:7907328; IEA; IBA
